TG(20:0/18:4(6Z,9Z,12Z,15Z)/22:5(4Z,7Z,10Z,13Z,16Z))
Homo sapiens, Harmonizome dataset HMDB Metabolites of Enzymes

Link: http://www.hmdb.ca/metabolites/HMDB46119
Set type: metabolite
Association: protein-metabolite associations by manual literature curation
Measurement: association by literature curation

Genes (34):
APOA1, APOA4, APOA5, APOB, APOC3, APOE, CD36, CEL, CES1, CETP, CPT1A, CPT1B, CPT2, DGAT1, DGAT2, LIPA, LIPC, LIPE, LIPF, LIPG, LPL, MGLL, MOGAT1, MOGAT2, MOGAT3,
MTTP, P4HB, PLB1, PNLIP, PNLIPRP1, PNLIPRP2, PNPLA3, PNPLA4, SLC27A1
